Organism: Rattus norvegicus
Source: Gene Ontology annotations
Aspect: biological process
Evidence codes: ISO sequence orthology; ISS sequence or structural similarity

Genes annotated directly (2):
- Rhoa (ras homolog family member A): involved in, ISS; ISO
- Plk1 (polo-like kinase 1): involved in, ISS; ISO

GO term: mitotic cleavage furrow formation
Any cleavage furrow formation that is involved in mitotic cell cycle.
Identifier: GO:1903673
Parent terms: is a cleavage furrow formation; is a mitotic cytokinetic process
